Yaba-like disease virus 67R protein (gene: 67R)
Homo sapiens, Enrichr library Virus-Host PPI P-HIPSTer 2020

Set type: human proteins that interact, or are predicted to interact, with a virus or viral protein
Resource: http://phipster.org/

Genes (18):
ARHGEF4, HSPA8, TERF1, B2M, TERF2, STAT3, GRB2, FN1, SRC, CTNNB1, KIR3DS1, STAT1, LILRB1, VCAM1, BRCA1, CD8A, HSPA5, BAG3
